Organism: Homo sapiens
Source: Harmonizome
SNP-phenotype associations curated by ClinVar users from various sources

Debrisoquine, poor metabolism of: CYP2D6
Riddle syndrome: RNF168
Deafness, autosomal recessive 88: ELMOD3
Atypical hemolytic-uremic syndrome 3: CFI
Diabetes mellitus type 1: HNF1A
Tumor predisposition syndrome: BAP1
Chédiak-Higashi syndrome: LYST
ADULT syndrome: TP63
  An autosomal dominant disease that is characterized by light pigmentation with excessive freckling, sparse hair involving the scalp and axilla, lacrimal duct stenosis or atresia, onychodysplasia, hypodontia or early loss of permanent teeth, athelia or hypoplastic nipples, and breast hypoplasia, has_material_basis_in a mutation in TP63. (Human Disease Ontology, DOID_0050601)
Deafness, autosomal dominant 20: ACTG1
Familial amyloid polyneuropathy, Iowa type: APOA1
Amelogenesis imperfecta, hypocalcification type: SACK1H
Renal carnitine transport defect: SLC22A5
Hypotrichosis and recurrent skin vesicles: DSC3
Autosomal recessive congenital ichthyosis 9: CERS3
Oculocutaneous albinism type 7: LRMDA
  Oculocutaneous albinism type 7 (OCA7), formerly called OCA5, is a form of oculocutaneous albinism (OCA; see this term) characterized by skin and hair hypopigmentation, nystagmus and iris transillumination. (Orphanet Rare Disease Ontology, Orphanet_352745)
Peroxisome biogenesis disorder 9B: PEX7
Thrombophilia due to thrombomodulin defect: THBD
Lamellar ichthyosis: TGM1
  OMIM mapping confirmed by DO. [SN]. (Human Disease Ontology, DOID_1699)
Xeroderma pigmentosum, group D: ERCC2
Hereditary insensitivity to pain with anhidrosis: NTRK1
Kallmann syndrome 3: PROKR2
Thiopurine methyltransferase deficiency: TPMT
Abruzzo Erickson syndrome: TBX22
Charcot-Marie-Tooth disease, type 2A1: KIF1B
Aortic aneurysm, familial thoracic 8: PRKG1
Cardiofaciocutaneous syndrome 2: KRAS
Mental retardation, autosomal recessive 39: TTI2
Multiple congenital exostosis: EXT1
  An exostosis that has_material_basis_in a mutation on the genes EXT1, EXT2 and EXT3 which results_in multiple bony spurs throughout a child's growth. (Human Disease Ontology, DOID_206)
Mitochondrial complex III deficiency: BCS1L
Mental retardation, autosomal recessive 46: NDST1

Collection: ClinVar Gene-Phenotype Associations
